Organism: Homo sapiens
Source: Harmonizome dataset GeneRIF Biological Term Annotations
Set type: biological term
Association: gene-biological term associations from literature-supported statements describing functions of genes
Measurement: association by literature curation

Genes (39):
MAL2 PRSS8 MIR21 ERBB4 IDH2 TMPRSS2 PROX1 IGF2BP3 S1PR1 PDGFRA AP1M2 ESRP1 SLC2A1 NR4A3 PIK3CA LTF BRAF EWSR1 NF2 MAP1LC3A KIT KRAS ETV1 MIR98 PECAM1
CCL26 PROM2 ETV4 ERBB2 MIR24-1 CD209 BRCA1 MIR143 HSPB2 ERG GBA1 NRAS CLEC10A IDH1

Gene list: formalinfixed
